GO term: insulin-like growth factor receptor activity
Species: Canis lupus familiaris
Database: Gene Ontology annotations
Description: Combining with insulin-like growth factor receptor ligand and transmitting the signal across the plasma membrane to initiate a change in cell activity.
Identifier: GO:0005010
Synonyms: IGF receptor activity; IGF-activated receptor activity; insulin-like growth factor-activated receptor activity
Parent terms: is a transmembrane receptor protein tyrosine kinase activity
Aspect: molecular function
Evidence codes: IEA electronic annotation

Genes annotated directly (1):
- IGF1R (insulin like growth factor 1 receptor): enables, IEA
